# HMBOX1

Organism: Homo sapiens
Source: miEAA, miRTarBase mature

microRNAs (81):
- hsa-miR-548j-5p
- hsa-miR-216b-3p
- hsa-miR-548b-5p
- hsa-miR-520b-3p
- hsa-miR-222-3p
- hsa-miR-548ay-5p
- hsa-miR-302c-3p
- hsa-miR-17-5p
- hsa-miR-8087
- hsa-miR-15a-5p
- hsa-miR-302e
- hsa-miR-6830-5p
- hsa-miR-187-5p
- hsa-miR-30c-1-3p
- hsa-miR-670-3p
- hsa-miR-548ak
- hsa-miR-548am-5p
- hsa-miR-373-3p
- hsa-miR-561-5p
- hsa-miR-548au-5p
- hsa-miR-548as-5p
- hsa-miR-371b-5p
- hsa-miR-195-5p
- hsa-miR-548az-5p
- hsa-miR-548i
- hsa-miR-548o-5p
- hsa-miR-616-5p
- hsa-miR-548v
- hsa-miR-221-3p
- hsa-miR-548y
- hsa-miR-20a-5p
- hsa-miR-548c-5p
- hsa-miR-548u
- hsa-miR-342-3p
- hsa-miR-548h-5p
- hsa-miR-548w
- hsa-miR-335-5p
- hsa-miR-5580-3p
- hsa-miR-548ap-5p
- hsa-miR-559
- hsa-miR-520c-3p
- hsa-miR-302d-3p
- hsa-miR-372-3p
- hsa-miR-526b-3p
- hsa-miR-7-2-3p
- hsa-miR-519d-3p
- hsa-miR-16-5p
- hsa-miR-106a-5p
- hsa-miR-7161-5p
- hsa-miR-29b-2-5p
- hsa-miR-93-5p
- hsa-miR-548ad-5p
- hsa-miR-548ab
- hsa-miR-548d-5p
- hsa-miR-106b-5p
- hsa-miR-1238-3p
- hsa-miR-302b-3p
- hsa-miR-520d-3p
- hsa-miR-548a-5p
- hsa-miR-7-1-3p
- hsa-miR-495-3p
- hsa-miR-548aq-5p
- hsa-miR-548ar-5p
- hsa-miR-20b-5p
- hsa-miR-520e-3p
- hsa-miR-5688
- hsa-miR-6892-3p
- hsa-miR-548n
- hsa-miR-548t-5p
- hsa-miR-371a-5p
- hsa-miR-15b-5p
- hsa-miR-3124-3p
- hsa-miR-802
- hsa-miR-520a-3p
- hsa-miR-302a-3p
- hsa-miR-372-5p
- hsa-miR-548bb-5p
- hsa-miR-548ae-5p
- hsa-miR-373-5p
- hsa-miR-659-3p
- hsa-miR-4501
